Organism: Schizosaccharomyces pombe
Source: PomBase single-locus phenotype annotations

Genes whose perturbation gives this phenotype (1):
- sla1 (La-motif domain-containing protein): sla1delta (deletion, Enzyme assay data) PMID:37805140

Phenotype: increased tRNA guanosine N2,N2-dimethylation
A cellular process phenotype observed in the vegetative growth phase of the life cycle in which the posttranscriptional addition of two methyl groups to the N2 position of a guanine residue in a tRNA molecule is increased. Normally, two methyl groups are transferred to the G26 residue.
Identifier: FYPO:0008129
Parent terms: is a abnormal tRNA methylation
